Gene set: Long QT syndrome 4
Species: Homo sapiens
Database: Enrichr library Rare Diseases GeneRIF Gene Lists
Set type: genes associated with a disease
Resource: https://www.ncbi.nlm.nih.gov/gene/about-generif

Genes (73):
ABCC8, ABCC9, ACE, ADCY9, ADRB1, ADRB2, AGTR1, AKAP10, AKAP9, ANK2, ATP1B1, BAG3, CACNA1C, CALM1, CALM2, CAV3, CHRM3, CYP2B6, CYP2D6, CYP3A4, ERG, FLNC, GPD1L, HCN4, HSF1,
KCNA5, KCNE1, KCNE2, KCNE3, KCNE5, KCNH1, KCNH2, KCNJ2, KCNJ5, KCNN4, KCNQ1, KCNQ1OT1, KCNQ2, KCNQ4, MMP9, MT-ND1, MYH7, MYLK2, NAA10, NDFIP1, NDFIP2, NEDD4L, NKX2-5, NOS1AP, PKP2,
PLCB1, PLN, PRKACA, PTPN6, RAB4A, RNF207, RYR2, S1PR1, SCN1B, SCN2B, SCN3B, SCN4A, SCN4B, SCN5A, SCN9A, SLC5A2, SLC8A1, SNTA1, SRC, TIMP2, TMEM70, TRDN, TRPM4
